glycerol-3-phosphate metabolic process
Arabidopsis thaliana, Gene Ontology annotations

The chemical reactions and pathways involving glycerol-3-phosphate, a phosphoric monoester of glycerol.

Identifier: GO:0006072
Synonyms: glycerol-3-phosphate metabolism
Parent terms: is a alditol phosphate metabolic process
Child terms with annotated genes: glycerol-3-phosphate biosynthetic process (2); glycerol-3-phosphate catabolic process (4)
Aspect: biological process
Evidence codes: IBA biological aspect of ancestor; IEA electronic annotation; IMP mutant phenotype

Genes annotated directly (2):
- GPAT9 (glycerol-3-phosphate acyltransferase 9): involved in, IMP PMID:26586834
- NHO1 (Actin-like ATPase superfamily protein): involved in, IEA

Genes annotated directly: involved in, IEA; IBA (5):
- AT3G07690 (6-phosphogluconate dehydrogenase family protein)
- GLY1 (NAD-dependent glycerol-3-phosphate dehydrogenase family protein)
- GPDHC1 (6-phosphogluconate dehydrogenase family protein)
- GPDHp (NAD-dependent glycerol-3-phosphate dehydrogenase family protein)
- SDP6 (FAD-dependent oxidoreductase family protein)
